transcription regulatory region nucleic acid binding
Mus musculus, Gene Ontology annotations

Binding to a nucleic acid region that regulates a nucleic acid-based process. Such processes include transcription, DNA replication, and DNA repair.

Identifier: GO:0001067
Parent terms: is a nucleic acid binding
Child terms with annotated genes: transcription cis-regulatory region binding (1305); regulatory region RNA binding (5)
Aspect: molecular function
Further genes annotated only to more specific terms: 1308
Evidence codes: IEA electronic annotation; ISO sequence orthology

Genes annotated directly (2):
- Bcl11a (BCL11 transcription factor A): enables, ISO
- Lin54 (lin-54 DREAM MuvB core complex component): enables, IEA; ISO
